Organism: Rattus norvegicus
Source: TransmiR v3, literature

Activated microRNAs (3):
- rno-mir-29b-2: PMID 24074615
- rno-mir-29c-1: PMID 24074615
- rno-mir-3556b-1: PMID 24074615

Transcription factor: Myod1 (myogenic differentiation 1)
